# presumptive wing vein

Organism: Drosophila melanogaster
Source: FlyBase phenotype annotations (phenotypic class, or the anatomical structure affected)

Region of the wing pouch that will develop into a wing vein.

Genes whose perturbation gives this phenotype (4):
- cv-c (crossveinless c): cv-c<1> (pupal stage) PMID:26440503
- cv (crossveinless): cv<43> (pupal stage) PMID:26440503
- Paics (PAICS bifunctional enzyme): Paics<1> (pupal stage) PMID:26440503
- for (foraging): for<k04703> (pupal stage) PMID:26440503; for<02> (pupal stage) PMID:26440503

Identifier: FBbt:00046035
Synonyms: pro-vein; provein
Parent terms: is a anlage; part of wing pouch
